STAT1 (signal transducer and activator of transcription 1) (part 1 of 5)
Homo sapiens, TFLink, small- and large-scale evidence

Targets (14653):
A1BG, A2M, AAAS, AACS, AADAC, AADAT, AAGAB, AAK1, AAMDC, AAMP, AANAT, AAR2, AARS1, AARS2, AARSD1, AASDH, AASDHPPT, AASS, AATF, ABAT, ABCA1, ABCA10, ABCA2, ABCA3, ABCA4,
ABCA5, ABCA6, ABCA7, ABCA8, ABCA9, ABCB1, ABCB10, ABCB4, ABCB6, ABCB7, ABCB8, ABCB9, ABCC1, ABCC10, ABCC12, ABCC2, ABCC3, ABCC4, ABCC5, ABCC8, ABCD1, ABCD2, ABCD3, ABCD4, ABCE1,
ABCF1, ABCF2, ABCF3, ABCG1, ABCG2, ABCG4, ABHD1, ABHD10, ABHD11, ABHD12, ABHD13, ABHD14A, ABHD14A-ACY1, ABHD14B, ABHD15, ABHD16A, ABHD16B, ABHD17A, ABHD17B, ABHD17C, ABHD18, ABHD2, ABHD3, ABHD4, ABHD5,
ABHD6, ABHD8, ABI1, ABI2, ABI3, ABI3BP, ABITRAM, ABL1, ABL2, ABLIM1, ABLIM2, ABLIM3, ABR, ABRACL, ABRAXAS1, ABRAXAS2, ABT1, ABTB1, ABTB2, ABTB3, ACAA1, ACAA2, ACACA, ACACB, ACAD10,
ACAD11, ACAD8, ACAD9, ACADL, ACADM, ACADS, ACADSB, ACADVL, ACAP1, ACAP2, ACAP3, ACAT1, ACAT2, ACBD3, ACBD4, ACBD5, ACBD6, ACBD7, ACCS, ACCSL, ACD, ACE, ACE2, ACER2, ACER3,
ACHE, ACIN1, ACKR1, ACKR2, ACKR3, ACLY, ACO1, ACO2, ACOD1, ACOT11, ACOT13, ACOT2, ACOT7, ACOT8, ACOT9, ACOX1, ACOX2, ACOX3, ACOXL, ACP1, ACP2, ACP3, ACP5, ACP6, ACP7,
ACRBP, ACSF2, ACSF3, ACSL1, ACSL3, ACSL4, ACSL5, ACSL6, ACSM1, ACSM3, ACSS1, ACSS2, ACTA2, ACTB, ACTG1, ACTL6A, ACTL6B, ACTMAP, ACTN1, ACTN2, ACTN3, ACTN4, ACTR10, ACTR1A, ACTR1B,
ACTR2, ACTR3, ACTR3B, ACTR3C, ACTR5, ACTR6, ACTR8, ACTRT3, ACVR1, ACVR1B, ACVR1C, ACVR2A, ACVR2B, ACVRL1, ACY1, ACY3, ACYP1, ACYP2, ADA, ADA2, ADAM10, ADAM11, ADAM12, ADAM15, ADAM17,
ADAM19, ADAM22, ADAM23, ADAM28, ADAM8, ADAM9, ADAMDEC1, ADAMTS1, ADAMTS10, ADAMTS14, ADAMTS15, ADAMTS17, ADAMTS20, ADAMTS3, ADAMTS5, ADAMTS6, ADAMTS7, ADAMTS9, ADAMTSL1, ADAMTSL2, ADAMTSL4, ADAMTSL5, ADAP1, ADAP2, ADAR,
ADARB1, ADARB2, ADAT1, ADAT2, ADAT3, ADCK1, ADCK2, ADCK5, ADCY1, ADCY2, ADCY3, ADCY4, ADCY6, ADCY7, ADCY8, ADCY9, ADCYAP1, ADCYAP1R1, ADD1, ADD2, ADD3, ADGB, ADGRA2, ADGRA3, ADGRB1,
ADGRB2, ADGRB3, ADGRD1, ADGRE1, ADGRE2, ADGRE3, ADGRE5, ADGRF1, ADGRF3, ADGRF4, ADGRG1, ADGRG3, ADGRG5, ADGRG6, ADGRG7, ADGRL1, ADGRL2, ADGRL3, ADH1C, ADH5, ADHFE1, ADI1, ADIG, ADIPOR1, ADIPOR2,
ADIRF, ADISSP, ADK, ADM, ADM2, ADNP, ADNP2, ADO, ADORA1, ADORA2A, ADORA2B, ADORA3, ADPGK, ADPRH, ADPRHL1, ADPRM, ADPRS, ADRA1D, ADRA2A, ADRA2B, ADRA2C, ADRB1, ADRB2, ADRB3, ADRM1,
ADSL, ADSS1, ADSS2, ADTRP, AEBP2, AEN, AFAP1, AFAP1L1, AFAP1L2, AFDN, AFF1, AFF3, AFF4, AFG1L, AFG2A, AFG2B, AFG3L2, AFMID, AFP, AFTPH, AGA, AGAP1, AGAP2, AGAP3, AGBL2,
AGBL3, AGBL5, AGER, AGFG1, AGFG2, AGGF1, AGK, AGL, AGMAT, AGO1, AGO2, AGO3, AGO4, AGPAT1, AGPAT2, AGPAT3, AGPAT4, AGPAT5, AGPS, AGR2, AGRN, AGTPBP1, AGTRAP, AGXT, AHCTF1,
AHCY, AHCYL1, AHCYL2, AHDC1, AHI1, AHNAK, AHNAK2, AHR, AHRR, AHSA1, AHSA2P, AIDA, AIF1, AIF1L, AIFM1, AIFM2, AIG1, AIM2, AIMP1, AIMP2, AIP, AIPL1, AIRE, AIRIM, AJAP1,
AJM1, AJUBA, AK1, AK2, AK3, AK4, AK5, AK6, AK7, AK8, AK9, AKAP1, AKAP10, AKAP11, AKAP12, AKAP13, AKAP17A, AKAP19, AKAP3, AKAP5, AKAP6, AKAP7, AKAP8, AKAP8L, AKAP9,
AKIP1, AKIRIN1, AKIRIN2, AKNA, AKNAD1, AKR1A1, AKR1B1, AKR1C1, AKR1C3, AKR1D1, AKR1E2, AKR7A2, AKT1, AKT1S1, AKT2, AKT3, AKTIP, ALAD, ALAS1, ALAS2, ALCAM, ALDH16A1, ALDH18A1, ALDH1A1, ALDH1A2,
ALDH1A3, ALDH1B1, ALDH1L1, ALDH1L2, ALDH2, ALDH3A1, ALDH3A2, ALDH3B1, ALDH3B2, ALDH4A1, ALDH5A1, ALDH6A1, ALDH7A1, ALDH9A1, ALDOA, ALDOC, ALG1, ALG10, ALG10B, ALG11, ALG12, ALG13, ALG14, ALG1L2, ALG2,
ALG3, ALG5, ALG6, ALG8, ALG9, ALK, ALKBH1, ALKBH2, ALKBH3, ALKBH4, ALKBH5, ALKBH6, ALKBH7, ALKBH8, ALMS1, ALOX12B, ALOX15, ALOX5, ALOX5AP, ALOXE3, ALPI, ALPK1, ALPK2, ALPK3, ALPL,
ALPP, ALS2, ALS2CL, ALYREF, AMACR, AMBRA1, AMD1, AMDHD1, AMDHD2, AMER1, AMFR, AMHR2, AMIGO1, AMIGO2, AMIGO3, AMMECR1, AMMECR1L, AMN, AMN1, AMOTL1, AMOTL2, AMPD2, AMPD3, AMPH, AMT,
AMZ1, AMZ2, ANAPC1, ANAPC10, ANAPC11, ANAPC13, ANAPC15, ANAPC16, ANAPC2, ANAPC4, ANAPC5, ANAPC7, ANG, ANGEL1, ANGEL2, ANGPT1, ANGPT2, ANGPTL1, ANGPTL4, ANGPTL6, ANGPTL8, ANK1, ANK2, ANK3, ANKAR,
ANKDD1B, ANKEF1, ANKFY1, ANKH, ANKHD1, ANKHD1-EIF4EBP3, ANKIB1, ANKLE1, ANKLE2, ANKMY1, ANKMY2, ANKRA2, ANKRD1, ANKRD10, ANKRD11, ANKRD12, ANKRD13A, ANKRD13B, ANKRD13C, ANKRD13C-DT, ANKRD13D, ANKRD16, ANKRD17, ANKRD18A, ANKRD2,
ANKRD20A4P, ANKRD22, ANKRD23, ANKRD24, ANKRD26, ANKRD27, ANKRD28, ANKRD31, ANKRD33, ANKRD33B, ANKRD34A, ANKRD34B, ANKRD35, ANKRD36, ANKRD36B, ANKRD36C, ANKRD37, ANKRD39, ANKRD40, ANKRD42, ANKRD44, ANKRD45, ANKRD46, ANKRD49, ANKRD50,
ANKRD52, ANKRD53, ANKRD54, ANKRD6, ANKRD63, ANKRD65, ANKRD7, ANKRD9, ANKS1A, ANKS1B, ANKS3, ANKS6, ANKUB1, ANKZF1, ANLN, ANO1, ANO10, ANO5, ANO6, ANO7, ANO8, ANOS1, ANP32A, ANP32B, ANP32E,
ANPEP, ANTKMT, ANTXR1, ANTXR2, ANTXRL, ANXA1, ANXA11, ANXA13, ANXA2, ANXA2R, ANXA3, ANXA4, ANXA5, ANXA6, ANXA7, ANXA8, AOAH, AOC2, AOPEP, AOX1, AP1AR, AP1B1, AP1G1, AP1G2, AP1M1,
AP1M2, AP1S1, AP1S2, AP1S3, AP2A1, AP2A2, AP2B1, AP2M1, AP2S1, AP3B1, AP3B2, AP3D1, AP3M1, AP3M2, AP3S1, AP3S2, AP4B1, AP4E1, AP4M1, AP4S1, AP5B1, AP5M1, AP5S1, AP5Z1, APAF1,
APBA1, APBA2, APBA3, APBB1, APBB1IP, APBB2, APBB3, APC, APC2, APEH, APEX1, APEX2, APH1A, APH1B, API5, APIP, APLF, APLN, APLP1, APLP2, APMAP, APOA2, APOBEC1, APOBEC2, APOBEC3A,
APOBEC3B, APOBEC3C, APOBEC3D, APOBEC3F, APOBEC3G, APOBEC3H, APOBR, APOC1, APOC2, APOC4, APOD, APOE, APOL1, APOL2, APOL3, APOL4, APOL6, APOLD1, APOM, APOO, APOOL, APP, APPBP2, APPL1, APPL2,
APRT, APTX, AQP1, AQP10, AQP11, AQP2, AQP3, AQP5, AQP6, AQP7, AQP8, AQP9, AQR, ARAF, ARAP1, ARAP2, ARAP3, ARB2A, ARC, ARCN1, AREG, AREL1, ARF1, ARF3, ARF4,
ARF5, ARF6, ARFGAP1, ARFGAP2, ARFGAP3, ARFGEF1, ARFGEF2, ARFGEF3, ARFIP1, ARFIP2, ARFRP1, ARG2, ARGLU1, ARHGAP1, ARHGAP10, ARHGAP11A, ARHGAP11B, ARHGAP12, ARHGAP15, ARHGAP17, ARHGAP18, ARHGAP19, ARHGAP20, ARHGAP21, ARHGAP22,
ARHGAP23, ARHGAP24, ARHGAP25, ARHGAP26, ARHGAP27, ARHGAP28, ARHGAP29, ARHGAP30, ARHGAP31, ARHGAP32, ARHGAP33, ARHGAP4, ARHGAP40, ARHGAP42, ARHGAP44, ARHGAP45, ARHGAP5, ARHGAP8, ARHGAP9, ARHGDIA, ARHGDIB, ARHGDIG, ARHGEF1, ARHGEF10, ARHGEF10L,
ARHGEF11, ARHGEF12, ARHGEF15, ARHGEF16, ARHGEF17, ARHGEF18, ARHGEF19, ARHGEF2, ARHGEF25, ARHGEF26, ARHGEF3, ARHGEF33, ARHGEF37, ARHGEF39, ARHGEF40, ARHGEF6, ARHGEF7, ARHGEF9, ARID1A, ARID1B, ARID2, ARID3A, ARID3B, ARID4A, ARID4B,
ARID5A, ARID5B, ARIH1, ARIH2, ARIH2OS, ARK2C, ARK2N, ARL1, ARL10, ARL11, ARL13B, ARL14, ARL14EP, ARL14EPL, ARL15, ARL16, ARL17A, ARL2, ARL2-SNX15, ARL2BP, ARL3, ARL4A, ARL4C, ARL4D, ARL5A,
ARL5B, ARL5C, ARL6, ARL6IP1, ARL6IP4, ARL6IP5, ARL6IP6, ARL8A, ARL8B, ARMC1, ARMC10, ARMC12, ARMC2, ARMC3, ARMC5, ARMC6, ARMC7, ARMC8, ARMC9, ARMCX1, ARMCX3, ARMCX4, ARMCX5, ARMCX6, ARMH1,
ARMH3, ARMH4, ARNT, ARNT2, ARPC1A, ARPC1B, ARPC2, ARPC3, ARPC4, ARPC4-TTLL3, ARPC5, ARPC5L, ARPIN, ARPIN-AP3S2, ARPP19, ARPP21, ARRB1, ARRB2, ARRDC1, ARRDC2, ARRDC3, ARRDC4, ARSA, ARSD, ARSG,
ARSK, ARSL, ART3, ART4, ART5, ARTN, ARV1, ARVCF, ASAH1, ASAH2B, ASAP1, ASAP2, ASAP3, ASB1, ASB13, ASB16, ASB2, ASB3, ASB4, ASB6, ASB7, ASB8, ASB9, ASCC1, ASCC2,
ASCC3, ASCL2, ASDURF, ASF1A, ASF1B, ASGR1, ASGR2, ASH1L, ASH2L, ASIC1, ASIC2, ASIC3, ASIC4, ASL, ASMTL, ASNS, ASNSD1, ASPA, ASPDH, ASPH, ASPHD1, ASPHD2, ASPM, ASPNAT, ASPSCR1,
ASRGL1, ASS1, ASTE1, ASTL, ASTN2, ASXL1, ASXL2, ATAD1, ATAD2, ATAD2B, ATAD3A, ATAD3B, ATAD5, ATAT1, ATE1, ATF1, ATF2, ATF3, ATF4, ATF5, ATF6, ATF6B, ATF7, ATF7-NPFF, ATF7IP,
ATF7IP2, ATG10, ATG101, ATG12, ATG13, ATG14, ATG16L1, ATG16L2, ATG2A, ATG2B, ATG3, ATG4A, ATG4B, ATG4C, ATG4D, ATG5, ATG7, ATG9A, ATG9B, ATIC, ATL1, ATL2, ATL3, ATM, ATMIN,
ATN1, ATOH8, ATOSA, ATOSB, ATOX1, ATP10A, ATP10B, ATP10D, ATP11A, ATP11B, ATP11C, ATP13A1, ATP13A2, ATP13A3, ATP13A4, ATP1A1, ATP1A3, ATP1A4, ATP1B1, ATP1B2, ATP1B3, ATP23, ATP2A1, ATP2A2, ATP2A3,
ATP2B1, ATP2B3, ATP2B4, ATP2C1, ATP5F1A, ATP5F1B, ATP5F1C, ATP5F1D, ATP5F1E, ATP5IF1, ATP5MC1, ATP5MC2, ATP5MC3, ATP5ME, ATP5MF, ATP5MF-PTCD1, ATP5MG, ATP5MJ, ATP5MK, ATP5PB, ATP5PD, ATP5PF, ATP5PO, ATP6AP1, ATP6AP1L,
ATP6AP2, ATP6V0A1, ATP6V0A2, ATP6V0B, ATP6V0C, ATP6V0D1, ATP6V0E1, ATP6V0E2, ATP6V1A, ATP6V1B1, ATP6V1B2, ATP6V1C1, ATP6V1D, ATP6V1E1, ATP6V1E2, ATP6V1F, ATP6V1G1, ATP6V1G2, ATP6V1G2-DDX39B, ATP6V1H, ATP7A, ATP7B, ATP8A1, ATP8B2, ATP8B3,
ATP8B4, ATP9A, ATP9B, ATPAF1, ATPAF2, ATPSCKMT, ATR, ATRAID, ATRIP, ATRN, ATRNL1, ATRX, ATXN1, ATXN10, ATXN1L, ATXN2, ATXN2L, ATXN3, ATXN7, ATXN7L1, ATXN7L2, ATXN7L3, ATXN7L3B, AUH, AUNIP,
AUP1, AURKA, AURKAIP1, AURKB, AURKC, AUTS2, AVEN, AVIL, AVL9, AVPI1, AVPR1A, AVPR2, AXDND1, AXIN1, AXL, AZI2, AZIN1, AZIN2, AZU1, B2M, B3GALNT2, B3GALT1, B3GALT4, B3GALT5, B3GALT6,
B3GAT3, B3GLCT, B3GNT2, B3GNT3, B3GNT4, B3GNT5, B3GNT7, B3GNT9, B4GALNT1, B4GALNT3, B4GALT1, B4GALT2, B4GALT3, B4GALT4, B4GALT5, B4GALT6, B4GALT7, B4GAT1, B9D1, B9D2, BAALC, BABAM1, BABAM2, BACE1, BACE2,
BACH1, BACH2, BAD, BAG1, BAG2, BAG3, BAG4, BAG5, BAG6, BAHCC1, BAHD1, BAIAP2, BAIAP2L1, BAIAP3, BAK1, BAMBI, BANF1, BANK1, BANP, BAP1, BAP18, BARD1, BARHL1, BARHL2, BASP1,
BATF, BATF2, BATF3, BAX, BAZ1A, BAZ1B, BAZ2A, BAZ2B, BBC3, BBIP1, BBLN, BBOF1, BBS1, BBS10, BBS12, BBS2, BBS4, BBS5, BBS7, BBS9, BBX, BCAM, BCAP29, BCAP31, BCAR1,
BCAR3, BCAS2, BCAS3, BCAS4, BCAT1, BCAT2, BCCIP, BCDIN3D, BCHE, BCKDHA, BCKDHB, BCKDK, BCL10, BCL11A, BCL11B, BCL2, BCL2A1, BCL2L1, BCL2L11, BCL2L12, BCL2L13, BCL2L2, BCL3, BCL6, BCL6B,
BCL7A, BCL7B, BCL7C, BCL9, BCL9L, BCLAF1, BCO1, BCO2, BCOR, BCORL1, BCR, BCS1L, BDH1, BDH2, BDKRB1, BDNF, BDP1, BEAN1, BECN1, BEGAIN, BEND3, BEND4, BEND5, BEND6, BEST1,
BEST3, BET1, BET1L, BEX1, BEX2, BEX3, BEX4, BFAR, BFSP1, BFSP2, BGLAP, BHLHA9, BHLHE23, BHLHE40, BHLHE41, BHMT, BICD1, BICD2, BICDL1, BICDL2, BICRA, BICRAL, BID, BIK, BIN1,
BIN2, BIN3, BIRC2, BIRC3, BIRC5, BIRC6, BIVM, BIVM-ERCC5, BKGD, BLCAP, BLM, BLMH, BLNK, BLOC1S1, BLOC1S2, BLOC1S3, BLOC1S4, BLOC1S5, BLOC1S5-TXNDC5, BLOC1S6, BLTP1, BLTP2, BLTP3A, BLTP3B, BLVRA,
BLVRB, BLZF1, BMAL1, BMAL2, BMERB1, BMF, BMI1, BMP1, BMP2K, BMP4, BMP5, BMP6, BMP7, BMP8A, BMP8B, BMPER, BMPR1A, BMPR1B, BMPR2, BMS1, BNC1, BNC2, BNIP1, BNIP2, BNIP3,
BNIP3L, BOC, BOD1, BOD1L1, BOLA1, BOLA3, BOP1, BORA, BORCS5, BORCS6, BORCS7, BORCS7-ASMT, BORCS8, BPGM, BPHL, BPI, BPIFA2, BPIFB1, BPIFB2, BPIFC, BPNT1, BPNT2, BPTF, BRAF, BRAP,
BRAT1, BRCA1, BRCA2, BRCC3, BRD1, BRD10, BRD2, BRD3, BRD3OS, BRD4, BRD7, BRD8, BRD9, BRF1, BRF2, BRI3, BRI3BP, BRICD5, BRIP1, BRIX1, BRK1, BRME1, BRMS1, BRMS1L, BROX,
BRPF1, BRPF3, BRSK1, BRSK2, BRWD1, BRWD3, BSCL2, BSDC1, BSG, BSN, BST1, BST2, BSX, BTAF1, BTBD1, BTBD10, BTBD17, BTBD18, BTBD19, BTBD2, BTBD3, BTBD6, BTBD7, BTBD8, BTBD9,
BTD, BTF3, BTF3L4, BTG1, BTG2, BTG3, BTG4, BTK, BTN2A1, BTN2A2, BTN3A1, BTN3A2, BTN3A3, BTRC, BUB1, BUB1B, BUB3, BUD13, BUD23, BUD31, BYSL, BZW1, BZW2, C10orf105, C10orf143,
C10orf55, C10orf90, C11orf16, C11orf21, C11orf24, C11orf42, C11orf52, C11orf65, C11orf68, C11orf71, C11orf91, C11orf96, C11orf97, C11orf98, C12orf43, C12orf56, C12orf57, C12orf60, C12orf76, C13orf42, C14orf119, C14orf132, C14orf180, C14orf39, C14orf93,
C15orf40, C15orf61, C16orf46, C16orf54, C16orf86, C16orf95, C17orf100, C17orf107, C17orf113, C17orf58, C17orf67, C17orf75, C18orf21, C18orf32, C18orf54, C18orf63, C19orf12, C19orf25, C19orf33, C19orf38, C19orf44, C19orf47, C19orf48P, C19orf53, C19orf73,
C19orf81, C19orf84, C1D, C1GALT1, C1GALT1C1, C1GALT1C1L, C1orf105, C1orf116, C1orf122, C1orf159, C1orf162, C1orf167, C1orf174, C1orf198, C1orf21, C1orf216, C1orf226, C1orf232, C1orf35, C1orf50, C1orf52, C1orf53, C1orf54, C1orf56, C1orf74,
C1orf87, C1QA, C1QB, C1QBP, C1QC, C1QL1, C1QL3, C1QL4, C1QTNF1, C1QTNF12, C1QTNF5, C1QTNF6, C1QTNF8, C1R, C1RL, C1S, C2, C20orf141, C20orf144, C20orf203, C20orf204, C20orf96, C21orf58, C21orf91, C22orf23,
C22orf39, C22orf46P, C2CD2, C2CD2L, C2CD3, C2CD4C, C2CD5, C2orf15, C2orf42, C2orf68, C2orf69, C2orf76, C2orf81, C2orf92, C3, C3AR1, C3orf18, C3orf36, C3orf38, C3orf49, C3orf52, C3orf62, C3orf80, C3orf86P, C4BPA,
C4BPB, C4orf17, C4orf33, C4orf36, C4orf46, C4orf50, C4orf51, C4orf54, C5AR1, C5AR2, C5orf15, C5orf22, C5orf24, C5orf34, C5orf47, C5orf52, C5orf63, C6orf120, C6orf132, C6orf136, C6orf141, C6orf47, C6orf52, C6orf62, C6orf89,
C7orf25, C7orf57, C8B, C8G, C8orf33, C8orf44, C8orf58, C8orf74, C8orf76, C8orf82, C8orf88, C9, C9orf40, C9orf43, C9orf72, C9orf78, C9orf85, CA1, CA11, CA13, CA14, CA2, CA4, CA5A, CA5B,
CA8, CA9, CAAP1, CAB39, CAB39L, CABIN1, CABLES1, CABLES2, CABP1, CABP2, CABP4, CABS1, CABYR, CACFD1, CACHD1, CACNA1A, CACNA1C, CACNA1D, CACNA1F, CACNA1G, CACNA1H, CACNA1I, CACNA1S, CACNA2D1, CACNA2D2,
CACNA2D4, CACNB1, CACNB2, CACNB3, CACNB4, CACNG2, CACNG6, CACNG7, CACNG8, CACTIN, CACUL1, CACYBP, CAD, CADM1, CADM2, CADPS2, CAGE1, CALB2, CALCA, CALCB, CALCOCO1, CALCOCO2, CALCRL, CALD1, CALHM2,
CALHM3, CALHM5, CALHM6, CALM1, CALM2, CALM3, CALML4, CALR, CALR3, CALU, CAMK1, CAMK1D, CAMK1G, CAMK2B, CAMK2D, CAMK2G, CAMK2N1, CAMK2N2, CAMK4, CAMKK1, CAMKK2, CAMKMT, CAMLG, CAMP, CAMSAP1,
CAMSAP2, CAMSAP3, CAMTA1, CAMTA2, CAND1, CAND2, CANT1, CANX, CAP1, CAPG, CAPN1, CAPN10, CAPN12, CAPN14, CAPN15, CAPN2, CAPN3, CAPN5, CAPN7, CAPN8, CAPNS1, CAPNS2, CAPRIN1, CAPRIN2, CAPS,
CAPS2, CAPZA1, CAPZA2, CAPZB, CARD10, CARD14, CARD16, CARD19, CARD6, CARD8, CARD9, CARF, CARHSP1, CARINH, CARM1, CARMIL1, CARMIL2, CARMIL3, CARNMT1, CARS1, CARS2, CARTPT, CASC3, CASD1, CASK,
CASKIN2, CASP1, CASP10, CASP2, CASP3, CASP4, CASP5, CASP6, CASP7, CASP8, CASP9, CASQ2, CASS4, CAST, CASTOR1, CASTOR3P, CASZ1, CAT, CATIP, CATSPER1, CATSPERB, CATSPERD, CATSPERE, CATSPERG, CATSPERZ,
CAV1, CAV2, CAVIN3, CBARP, CBFA2T2, CBFA2T3, CBFB, CBL, CBLB, CBLC, CBLL1, CBLN1, CBLN3, CBR1, CBR3, CBR4, CBX1, CBX2, CBX3, CBX4, CBX5, CBX6, CBX7, CBX8, CBY1,
CC2D1A, CC2D1B, CC2D2A, CC2D2B, CCAR1, CCAR2, CCDC102A, CCDC102B, CCDC106, CCDC107, CCDC110, CCDC112, CCDC116, CCDC117, CCDC12, CCDC121, CCDC122, CCDC124, CCDC125, CCDC126, CCDC127, CCDC13, CCDC134, CCDC136, CCDC137,
CCDC138, CCDC14, CCDC140, CCDC142, CCDC144NL, CCDC146, CCDC148, CCDC149, CCDC15, CCDC150, CCDC157, CCDC159, CCDC163, CCDC167, CCDC169, CCDC171, CCDC174, CCDC175, CCDC177, CCDC178, CCDC18, CCDC180, CCDC181, CCDC184, CCDC185,
CCDC186, CCDC191, CCDC192, CCDC194, CCDC22, CCDC24, CCDC25, CCDC28A, CCDC28A-AS1, CCDC28B, CCDC3, CCDC30, CCDC32, CCDC33, CCDC34, CCDC38, CCDC39, CCDC40, CCDC42, CCDC43, CCDC47, CCDC50, CCDC51, CCDC57, CCDC59,
CCDC6, CCDC61, CCDC62, CCDC63, CCDC66, CCDC68, CCDC69, CCDC7, CCDC70, CCDC71, CCDC71L, CCDC77, CCDC78, CCDC80, CCDC82, CCDC83, CCDC85A, CCDC85B, CCDC85C, CCDC86, CCDC87, CCDC88A, CCDC88B, CCDC88C, CCDC89,
CCDC9, CCDC90B, CCDC91, CCDC92, CCDC93, CCDC97, CCDC9B, CCHCR1, CCL1, CCL13, CCL15, CCL19, CCL2, CCL22, CCL23, CCL25, CCL27, CCL28, CCL3, CCL3L1, CCL4, CCL4L1, CCL5, CCL7, CCL8,
CCM2, CCM2L, CCN1, CCN3, CCNA1, CCNA2, CCNB1, CCNB1IP1, CCNB2, CCNB3, CCNC, CCND1, CCND2, CCND3, CCNDBP1, CCNE1, CCNE2, CCNF, CCNG1, CCNG2, CCNH, CCNI, CCNI2, CCNJ, CCNJL,
CCNK, CCNL1, CCNL2, CCNO, CCNP, CCNQ, CCNT1, CCNT2, CCNY, CCNYL1, CCP110, CCPG1, CCR1, CCR10, CCR2, CCR3, CCR4, CCR5, CCR7, CCRL2, CCS, CCSAP, CCSER1, CCSER2, CCT2,
CCT3, CCT4, CCT5, CCT6A, CCT6B, CCT7, CCT8, CCZ1, CCZ1B, CD101, CD109, CD14, CD151, CD163, CD163L1, CD164, CD180, CD19, CD1B, CD1C, CD1D, CD1E, CD2, CD200R1, CD209,
CD22, CD226, CD24, CD244, CD247, CD248, CD274, CD276, CD28, CD2AP, CD2BP2, CD300A, CD300C, CD300E, CD300H, CD300LB, CD300LF, CD300LG, CD320, CD33, CD34, CD36, CD37, CD38, CD3E,
CD4, CD40, CD40LG, CD44, CD46, CD47, CD48, CD52, CD53, CD55, CD58, CD59, CD6, CD63, CD68, CD69, CD7, CD70, CD72, CD74, CD79B, CD80, CD81, CD82, CD83,
CD84, CD86, CD8A, CD9, CD93, CD99, CD99L2, CDA, CDADC1, CDAN1, CDC123, CDC14A, CDC14B, CDC16, CDC20, CDC20B, CDC23, CDC25A, CDC25B, CDC25C, CDC26, CDC27, CDC34, CDC37, CDC37L1,
CDC40, CDC42, CDC42BPA, CDC42BPB, CDC42BPG, CDC42EP1, CDC42EP2, CDC42EP3, CDC42EP4, CDC42EP5, CDC42SE1, CDC42SE2, CDC45, CDC50A, CDC5L, CDC6, CDC7, CDC73, CDCA2, CDCA3, CDCA4, CDCA5, CDCA7, CDCA7L, CDCA8,
CDCP2, CDH1, CDH12, CDH15, CDH22, CDH23, CDH24, CDH26, CDH5, CDHR1, CDHR2, CDHR3, CDIN1, CDIP1, CDIPT, CDK1, CDK10, CDK11A, CDK11B, CDK12, CDK13, CDK14, CDK15, CDK16, CDK17,
CDK18, CDK19, CDK2, CDK20, CDK2AP1, CDK2AP2, CDK3, CDK4, CDK5, CDK5R1, CDK5RAP1, CDK5RAP2, CDK5RAP3, CDK6, CDK7, CDK8, CDK9, CDKAL1, CDKL1, CDKL2, CDKL3, CDKL4, CDKL5, CDKN1A, CDKN1B,
CDKN1C, CDKN2A, CDKN2AIP, CDKN2B, CDKN2C, CDKN2D, CDKN3, CDNF, CDON, CDPF1, CDR2, CDR2L, CDS1, CDS2, CDT1, CDV3, CDX2, CDYL, CEACAM1, CEACAM19, CEACAM21, CEACAM3, CEACAM4, CEACAM5, CEACAM6,
CEACAM7, CEACAM8, CEBPA, CEBPB, CEBPD, CEBPE, CEBPG, CEBPZ, CEBPZOS, CELA2B, CELA3B, CELF1, CELF2, CELF3, CELF4, CELF5, CELF6, CELSR1, CELSR2, CELSR3, CEMIP, CEMIP2, CEMP1, CENATAC, CEND1,
CENPA, CENPB, CENPBD1P, CENPC, CENPE, CENPF, CENPH, CENPI, CENPK, CENPL, CENPM, CENPN, CENPO, CENPP, CENPQ, CENPS, CENPS-CORT, CENPT, CENPU, CENPV, CENPW, CENPX, CEP104, CEP112, CEP120,
CEP126, CEP128, CEP131, CEP135, CEP15, CEP152, CEP162, CEP164, CEP170, CEP19, CEP192, CEP20, CEP250, CEP290, CEP295, CEP350, CEP41, CEP43, CEP44, CEP55, CEP57, CEP57L1, CEP63, CEP68, CEP70,
CEP72, CEP76, CEP78, CEP83, CEP85, CEP85L, CEP89, CEP95, CEP97, CEPT1, CERCAM, CERK, CERS1, CERS2, CERS4, CERS5, CERS6, CERT1, CES1, CES2, CES3, CES4A, CES5A, CETN2, CETN3,
CFAP119, CFAP141, CFAP157, CFAP161, CFAP184, CFAP20, CFAP206, CFAP20DC, CFAP210, CFAP221, CFAP251, CFAP263, CFAP276, CFAP298, CFAP298-TCP10L, CFAP299, CFAP36, CFAP410, CFAP418, CFAP43, CFAP44, CFAP45, CFAP46, CFAP52, CFAP53,
CFAP54, CFAP57, CFAP58, CFAP61, CFAP65, CFAP68, CFAP69, CFAP70, CFAP73, CFAP74, CFAP77, CFAP91, CFAP92, CFAP96, CFAP97, CFAP97D1, CFAP97D2, CFAP99, CFB, CFD, CFDP1, CFH, CFHR5, CFI, CFL1,
CFL2, CFLAR, CFP, CFTR, CGA, CGAS, CGB1, CGB2, CGB7, CGGBP1, CGN, CGRRF1, CH25H, CHAC1, CHAC2, CHAF1A, CHAF1B, CHAMP1, CHAT, CHCHD1, CHCHD10, CHCHD2, CHCHD3, CHCHD4, CHCHD5,
CHCHD6, CHCHD7, CHCT1, CHD1, CHD1L, CHD2, CHD3, CHD4, CHD5, CHD6, CHD7, CHD8, CHD9, CHDH, CHEK1, CHEK2, CHERP, CHFR, CHGA, CHGB, CHI3L1, CHI3L2, CHIC1, CHIC2, CHID1,
CHIT1, CHKA, CHKB, CHKB-CPT1B, CHLSN, CHM, CHML, CHMP1A, CHMP1B, CHMP2A, CHMP2B, CHMP3, CHMP4A, CHMP4B, CHMP4C, CHMP5, CHMP6, CHMP7, CHN1, CHN2, CHORDC1, CHP1, CHPF, CHPF2, CHPT1,
CHRAC1, CHRD, CHRM2, CHRM3, CHRM4, CHRNA1, CHRNA2, CHRNA3, CHRNA4, CHRNA5, CHRNA6, CHRNA7, CHRNA9, CHRNB1, CHRNB2, CHRNE, CHRNG, CHST10, CHST11, CHST12, CHST13, CHST14, CHST15, CHST2, CHST4,
CHST7, CHST8, CHSY1, CHSY3, CHTF18, CHTF8, CHTOP, CHUK, CHURC1, CHURC1-FNTB, CIAO1, CIAO2A, CIAO2B, CIAO3, CIAPIN1, CIART, CIB1, CIB2, CIB3, CIB4, CIBAR1, CIBAR2, CIC, CIDEB, CIITA,
CILK1, CILP2, CIMAP1B, CIMAP2, CIMIP2C, CIMIP4, CIMIP5, CIMIP6, CINP, CIP2A, CIPC, CIRBP, CIRSR, CISD1, CISD2, CISD3, CISH, CIT, CITED1, CITED2, CITED4, CIZ1, CKAP2, CKAP2L, CKAP4,
CKAP5, CKB, CKLF, CKLF-CMTM1, CKS1B, CKS2, CLASP1, CLASP2, CLASRP, CLBA1, CLC, CLCA2, CLCA4, CLCC1, CLCF1, CLCN1, CLCN2, CLCN3, CLCN4, CLCN5, CLCN6, CLCN7, CLCNKB, CLDN1, CLDN10,
CLDN12, CLDN16, CLDN23, CLDN4, CLDN6, CLDN7, CLDND1, CLDND2, CLEC10A, CLEC11A, CLEC12A, CLEC12B, CLEC16A, CLEC17A, CLEC2B, CLEC2D, CLEC4A, CLEC4E, CLEC4G, CLEC4M, CLEC5A, CLEC6A, CLEC7A, CLEC9A, CLECL1,
CLGN, CLHC1, CLIC1, CLIC2, CLIC4, CLIC5, CLINT1, CLIP1, CLIP2, CLIP4, CLK1, CLK2, CLK3, CLK4, CLMB, CLMN, CLN3, CLN5, CLN6, CLN8, CLNS1A, CLOCK, CLP1, CLPB, CLPP,
CLPSL1, CLPSL2, CLPTM1, CLPTM1L, CLPX, CLSPN, CLSTN1, CLSTN3, CLTA, CLTB, CLTC, CLTCL1, CLU, CLUH, CLUL1, CLYBL, CMAS, CMBL, CMC1, CMC2, CMC4, CMIP, CMKLR1, CMKLR2, CMPK1,
CMPK2, CMSS1, CMTM3, CMTM4, CMTM5, CMTM6, CMTM7, CMTM8, CMTR1, CMTR2, CMYA5, CNBD2, CNBP, CNDP1, CNDP2, CNEP1R1, CNGA1, CNGA3, CNGA4, CNGB1, CNIH1, CNIH2, CNIH3, CNIH4, CNKSR2,
CNKSR3, CNN2, CNN3, CNNM2, CNNM3, CNNM4, CNOT1, CNOT10, CNOT11, CNOT12, CNOT2, CNOT3, CNOT4, CNOT6, CNOT6L, CNOT7, CNOT8, CNOT9, CNP, CNPPD1, CNPY2, CNPY3, CNPY4, CNR1, CNRIP1,
CNST, CNTD1, CNTFR, CNTLN, CNTN1, CNTN2, CNTNAP1, CNTNAP2, CNTNAP5, CNTRL, CNTROB, COA1, COA3, COA4, COA5, COA6, COA7, COA8, COASY, COBLL1, COCH, COG1, COG2, COG3, COG4,
COG5, COG6, COG7, COG8, COIL, COL12A1, COL13A1, COL16A1, COL19A1, COL1A1, COL22A1, COL25A1, COL27A1, COL2A1, COL4A2, COL4A4, COL4A5, COL4A6, COL6A1, COL6A2, COL6A5, COL7A1, COL8A1, COL9A1, COL9A2,
COL9A3, COLEC10, COLEC11, COLGALT1, COLGALT2, COLQ, COMMD1, COMMD10, COMMD2, COMMD3, COMMD3-BMI1, COMMD4, COMMD5, COMMD6, COMMD7, COMMD8, COMMD9, COMT, COMTD1, COP1, COPA, COPB1, COPB2, COPE, COPG1,
COPG2, COPRS, COPS2, COPS3, COPS4, COPS5, COPS6, COPS7A, COPS7B, COPS8, COPS9, COPZ1, COPZ2, COQ10A, COQ10B, COQ2, COQ3, COQ4, COQ5, COQ6, COQ7, COQ8A, COQ8B, COQ9, CORIN,
CORO1A, CORO1B, CORO1C, CORO2A, CORO2B, CORO6, CORO7, CORO7-PAM16, COTL1, COX10, COX11, COX14, COX15, COX16, COX17, COX18, COX19, COX20, COX4I1, COX5A, COX5B, COX6A1, COX6B1, COX6B2, COX6C,
COX7A2, COX7A2L, COX7B, COX7C, COX8A, COXFA4, COXFA4L2, COXFA4L3, CP, CPA2, CPA3, CPA4, CPA6, CPAMD8, CPAP, CPB1, CPD, CPE, CPEB2, CPEB3, CPEB4, CPED1, CPLANE1, CPLANE2, CPLX2,
CPLX3, CPM, CPN1, CPN2, CPNE1, CPNE2, CPNE3, CPNE4, CPNE5, CPNE7, CPNE8, CPNE9, CPOX, CPPED1, CPQ, CPS1, CPSF1, CPSF2, CPSF3, CPSF4, CPSF6, CPSF7, CPT1B, CPT1C, CPT2,
CPTP, CPVL, CPXM1, CPZ, CR1, CR1L, CR2, CRABP1, CRACD, CRACDL, CRACR2A, CRACR2B, CRADD, CRAMP1, CRAT, CRB1, CRB2, CRBN, CRCP, CREB1, CREB3, CREB3L1, CREB3L2, CREB3L3, CREB3L4,
CREB5, CREBBP, CREBL2, CREBRF, CREBZF, CREG1, CREG2, CRELD1, CRELD2, CREM, CRHR1, CRIM1, CRIP1, CRIPAK, CRIPT, CRISPLD1, CRISPLD2, CRK, CRKL, CRLF1, CRLF2, CRLF3, CRLS1, CRNKL1, CROCC,
CROT, CRPPA, CRTAC1, CRTAP, CRTC1, CRTC2, CRTC3, CRY1, CRY2, CRYBA2, CRYBB1, CRYBB3, CRYBG1, CRYBG2, CRYBG3, CRYGC, CRYGN, CRYGS, CRYL1, CRYM, CRYZ, CRYZL1, CS, CSAD, CSDC2,
CSDE1, CSE1L, CSF1, CSF1R, CSF2RA, CSF2RB, CSF3, CSF3R, CSGALNACT1, CSGALNACT2, CSH2, CSHL1, CSK, CSKMT, CSMD2, CSMD3, CSN3, CSNK1A1, CSNK1D, CSNK1E, CSNK1G1, CSNK1G2, CSNK1G3, CSNK2A1, CSNK2A2,
CSNK2B, CSPP1, CSRNP1, CSRNP2, CSRNP3, CSRP1, CSRP2, CSRP3, CST3, CST4, CST7, CST9, CSTA, CSTB, CSTF1, CSTF2, CSTF2T, CSTF3, CSTPP1, CT62, CT83, CTBP1, CTBP2, CTBS, CTC1,
CTCF, CTDNEP1, CTDP1, CTDSP1, CTDSP2, CTDSPL, CTDSPL2, CTF1, CTH, CTHRC1, CTIF, CTLA4, CTNNA1, CTNNAL1, CTNNB1, CTNNBIP1, CTNNBL1, CTNND1, CTNND2, CTNS, CTPS1, CTPS2, CTR9, CTRB2, CTSA
